Organism: Mus musculus (genes given as human orthologs)
Source: Harmonizome dataset Allen Brain Atlas Adult Mouse Brain Tissue Gene Expression Profiles
Set type: tissue
Association: gene-tissue associations by differential expression of gene across tissues
Measurement: gene expression by in situ hybridization

High expression (759):
TMEM81, ITGA9, TMEM126B, GTPBP3, ZNF449, KNOP1, ARHGAP9, MPHOSPH9, NOL9, NDUFA9, HGSNAT, PMS2, CMPK2, SFTPC, PARP2, CRYGN, DIAPH1, CCDC85B, ESRP2, DDX10, CIT, RAMAC, TRIAP1, MRPL47, TYW1,
RRN3, RNASEH2C, MSANTD1, CCDC9B, RABGEF1, MUC5B, GLRX, PHF6, L3MBTL4, CYB5R2, NCF1, COQ10A, FAM120B, ORC1, RAD1, FCHSD2, MAEA, TEX30, ZMYM1, EBAG9, TMEM207, RECQL, TMEM86B, CALR, PIGO,
PPIG, SLC7A2, DMP1, PHOSPHO1, CELSR2, GEM, KLHL6, LMBRD1, THRSP, GANC, AP1M1, CEP295, PFN3, BCAS1, WDR7, TAPT1, EMID1, TREX2, SERPINE1, HELQ, EIF1AX, FBLN7, C1orf159, KLHL40, MMP1,
ANKRD9, SLC45A4, ZGRF1, FERMT3, MRPL46, IL13RA2, TRADD, DIPK1B, OSTF1, RADX, PDRG1, POLRMT, TSKS, PRIMPOL, EPC2, RPGRIP1L, TTC36, MOB2, POLG2, GEMIN8, CDX4, SNRNP25, JAKMIP2, P2RY2, DDX56,
IL40, KIF6, DIS3, SCRN2, ERICH1, SEM1, GPR107, TTC23, HTRA4, SPDYA, TNFSF13B, TAL2, TTI2, PIAS4, RBAK, PEDS1, VSX1, TMEM87A, CEP250, PARD3B, EVPL, KLK14, TSEN15, SKIC2, ABCF2,
KCNRG, ABCA1, NABP1, APMAP, DPCD, JAK1, ABHD17A, NOP14, ITGA2, DMRT3, PSMD6, BUD23, TUFT1, MTAP, FBXL15, B3GALT5, CYREN, PAQR9, ARL14EP, ABCB9, SUPT4H1, SEC14L4, NSRP1, INO80D, KLF8,
SLIRP, LRP12, GEMIN7, SLC25A25, EIF1AD, LRRC61, STAM, TUFM, SIMC1, PKN3, BET1L, CCDC70, MUTYH, DSC1, TRAPPC12, G6PC3, POLR1F, NIF3L1, PPL, RASIP1, B4GALNT3, UBE2L6, DHDDS, CDCA7, SCAMP1,
PAQR4, SMC1A, GMPR, UIMC1, UBE4A, LRRC26, CHCHD7, CEP290, ATP5MF, KBTBD3, CPA2, MRM1, MED28, ADAMTS14, GAL3ST1, IGSF10, SSBP1, WDFY2, CCDC198, CXCR3, CPVL, GSR, ABCA9, DAB2, TBC1D5,
HPN, LOC728637, WARS2, SNRPD1, MRPS2, PGS1, POMT1, PARVA, TMEM102, FAM228A, FBXL18, NUDT5, TIMM8A, HSPB2, MRPL54, KCTD15, EIF2AK1, CENPL, ELMOD2, SLC38A9, AARS1, BRICD5, MRPL37, ZC3HC1, RNF8,
PTP4A1, C3orf62, HAUS3, KLHDC9, HECTD1, NIPBL, UFM1, ZDHHC3, SPATA21, MEP1B, CAST, MAGEA11, SHISAL2B, RGR, UFD1, WNK4, UQCRHL, MTREX, FBXO40, MFSD8, STAR, PGAP4, TNK2, SAP30L, ATP5MJ,
ITPKC, SENP5, TIMM10, SDF2, H1-6, THNSL1, PEX16, LGMN, ANGEL1, CTSE, C1orf216, GORAB, RWDD1, NEFH, ABCA5, RBM12, SPA17, KCNA1, EIF4E, NACC2, MEGF11, NKIRAS1, COASY, GLIS2, ABCC10,
TMPRSS12, ARMC3, SMIM19, CIDEC, MRPL22, WWP1, ANKRD16, EPB41L3, FITM2, ECSCR, HMGXB4, KHK, CCDC110, ERMP1, TDP2, EDEM3, NXPE3, MED20, ASAH2, ZNF454, VCPIP1, MOGS, LMOD2, DQX1, LRP5,
PLSCR5, SCO1, NIPA1, IKBKG, PSMD12, C6orf47, NSD1, ABHD12, ATP23, UBE2D3, ARL4C, PSMG1, SCAMP2, HOXC10, SLC25A30, FDXR, BCL2, ZFYVE9, MTM1, PDE11A, RPF1, HPS6, SALL2, CHD9, NME1,
SAXO6, NRG3, COPS9, SOWAHD, PUS7L, SPIRE2, DPYSL3, TRAF3IP3, ATP8A2, KPNA4, AP1AR, MRPL3, SF3B4, LGI3, RPP30, TFEB, PROSER1, TRPM2, PHTF1, PLCD4, ABHD6, PTPMT1, TCF15, GPN1, ARHGEF11,
GPR39, CLMB, TBC1D15, PCYOX1L, BLVRA, ASXL2, C5orf47, HAT1, RHBDD3, ZNF146, PRCP, HAS3, DDX59, TAB3, PC, BRIX1, SCAPER, RNASEH2B, CLEC6A, RGP1, DNAJC15, IZUMO3, TGM1, AP2M1, FLT4,
SURF2, N4BP2, PSMB3, QTRT2, PSMD7, CEP152, SGCA, GLYAT, EP400, SAMM50, USP20, TTLL1, MPHOSPH8, HIBCH, WDR59, HHATL, ERAL1, UBR1, CGNL1, NBAS, POLL, MTIF3, TXNRD1, SCN4A, SLITRK4,
RUVBL1, NDUFC2, CDK8, TFE3, SEC23IP, INTS2, UPK3BL1, CFAP184, CCDC186, CLUH, DAXX, DFFA, ORAI1, C2orf80, MYDGF, KCNJ14, CYP27B1, DAZAP2, NFKBIZ, COQ6, CFL2, HSDL1, STK39, TRIM72, FGD1,
TSSK1B, RBM41, ADAM23, HPD, MRPL21, C2CD2, RNF113A, CHPF, PLGRKT, SLC41A2, WTAP, PPP2R2A, STK10, CNNM2, HDDC2, TULP1, LSM3, UBE2C, THEM6, EAF1, HCCS, MSH2, NEK9, ADAMTSL3, EXOC4,
ZNF654, TPD52L3, TLE5, CAT, TMEM216, MTF2, ABCA6, KRT25, GXYLT1, CAPNS1, PCDHGB5, CPM, RHOF, PDE12, NUFIP2, BCO1, VGLL4, EIF5A2, CCDC191, SARM1, PALS1, XKR6, UBLCP1, SNRNP48, MTHFD1,
PEMT, CBY2, PTGDR2, ENTPD7, BCHE, PAQR7, P2RX6, SIX6, SLC27A2, NAXE, BEND6, SELE, AREG, FRAT2, PLAU, ENAH, SMAD6, SNIP1, PHOX2B, SCTR, CLIC3, SLC60A2, EPHB2, BTBD2, SCN4B,
CHODL, GRAP, RPAIN, LZTS2, AGPS, HAGHL, LYSMD2, LAMA5, WDR91, MED21, SGF29, MAP7D2, NEK4, ZFAND2A, PPP1R3A, PIP4K2A, XK, GPSM1, YEATS2, BNIP3, ATP6V0E2, RMC1, GULP1, GOLPH3, NECTIN4,
MSC, BIN1, CSNK1D, CLEC4A, TM2D1, TARS2, TASL, MOCS3, TMEM213, ZNF566, ZNF32, MS4A5, CCR7, MYADML2, SLC2A8, PSD4, ZCRB1, ORC5, GLS2, CAMK2G, WDFY3, TFRC, NIT1, SNN, NOL6,
IL1A, HARS1, LPCAT2, LMTK1, ESYT1, TSC22D3, FNDC10, WNK1, C9orf50, SKA2, PRPF8, BLZF1, GTF2A1L, C1orf116, PANX1, AK8, IL12RB2, OR4C3, AHNAK2, TEX26, PTCD3, S1PR2, FES, FMO3, OSGEPL1,
ECI2, NDUFV1, CD151, SYMPK, SPRTN, UBE2V2, CSRP3, CRYGS, WDR19, FGF18, ZNF511, LPIN3, TRMT10A, ERI2, OOEP, OSBP, ZMAT1, CAPN2, ZDHHC1, ROBO1, GLRB, CAPZB, RCBTB1, EEF1AKMT2, DIXDC1,
VAX2, CAND1, RPS18, FAM8A1, OARD1, TDRP, SSTR3, OCSTAMP, PIDD1, ASB13, VAMP3, IMPA1, DYNLT3, PRDX5, ATG2A, TMEM33, KRT13, FBXO33, BAZ2A, FDXACB1, KRT222, CHD1, MRPS10, MMS22L, ACP1,
MAK16, SAR1B, TMEM165, HSPB1, LMAN2, FBXO5, CNOT11, ARHGEF18, DYNC1I1, NFS1, POLR3A, AGTR2, UPP2, TNNI1, SAT1, LRRC75B, PWWP2B, MTOR, SLC26A9, SLC25A33, DEXI, LYPLA2, SDHD, TBC1D19, TIMM21,
SLC25A45, GUCY2D, TTK, CHST6, HIKESHI, CHD6, ZDHHC20, GBF1, GGA3, OSCP1, TRMT10B, SS18L2, CGRRF1, TGFBRAP1, SLC7A14, IDH3A, MDFIC, BABAM1, CYP4F2, ZNF420, SHISA4, LSG1, PSMD5, FITM1, GPR183,
FSAF1, GUK1, TEX35, MCU, KCNC3, PEX5L, SMIM20, CACNG7, SFMBT2, ST3GAL6, OR13G1, RIMKLA, TBC1D2, DDX49, NDUFB8, TATDN1, PRAF2, CFAP70, DHRS13, HAPSTR1, PPP2R5E, CACNG2, GDAP2, LPCAT4, BCL2L13,
ANTXRL, PFDN1, BLTP3A, NAALADL1, NOL12, MVB12A, OPA3, PHKG2, RHOBTB1, NCDN, GP1BA, MTA3, CARD9, SCRT1, CCT8L2, CMC1, CFAP276, SMYD4, CACYBP, SMIM7, UBAC1, VIRMA, SCN1A, PFDN2, XPO4,
TSEN2, EPM2A, MISO1, MAPK8IP1, KCNJ10, KLK8, UBE2R2, TAS1R1, LGI2, SPRR3, MIPOL1, STX18, APLP1, RNF223, RCC2, DEF6, C17orf58, CFAP20, PPP1R3G, TPRA1, ACYP2, PLBD2, TMEM26, ENTPD3, VMP1,
DDX47, ANO10, MANEA, PMEL, C5orf63, NDUFB6, EEF2, WAC, ENPEP

Low expression (538):
POU5F1, C1QTNF2, TOM1, UNC5D, CPNE2, PCCA, IFNE, TBC1D21, KDM6A, RNF2, TCP11L2, CSHL1, FANCB, KLF6, TXN2, HOOK1, SPNS3, ACKR2, IL16, NOS3, TMEM176B, FOS, PPEF1, NFKBIL1, GPR161,
PSMB10, FXYD1, SUCLG2, DUSP2, STON1, GLCE, CBY1, COMMD3-BMI1, LCN6, ZC3H12B, MAP3K19, SESTD1, MYOD1, ARL4A, ID3, TAF6, COL8A2, ADAMTSL1, PPIC, FJX1, C1orf21, TMEM179B, GATA3, AEBP1, ZNF354A,
TMEM119, BEX4, ID2, RAMP2, LHFPL1, PLIN2, FSD2, DXO, PRPH2, UNK, STARD7, COL9A3, CRIP1, CPNE5, GATA6, PCOLCE, C10orf71, CDC6, PNRC2, CDC42EP4, FBXL16, TPH2, ACTL7B, GLDC, OSBPL3,
TNFRSF8, MFGE8, BPIFB2, NLRP12, TREM1, BPIFA1, BCL11A, COL8A1, TMEM38A, AMER3, TOR3A, GRB7, GTF3C4, HSPA12B, RFX2, RGS8, DNAI3, FBXW4, EIF4ENIF1, ANO2, ADAM17, SCN3B, DNMT3L, RBM39, WDR86,
PRG2, SUSD5, USP12, CDH11, UGGT2, OR56A3, LCN10, LINGO2, NT5DC3, GRIK5, RNF212, SEMA3G, SLC25A18, MIDN, NFIA, CLDN4, PTX4, RCN1, TMEM171, TMEM53, TMEM236, TMEM64, HYAL1, COL4A1, FAM219B,
IGSF8, DNAH2, DAPL1, STRA6, KAT8, FKRP, DNASE1L3, PGK2, SSH2, AUTS2, SYNPO, TMEM164, SLC66A2, DAPK2, TENT2, LTBP1, STUM, PHYH, CCL5, SYT1, BTNL2, BNIP2, TGFB2, SLC25A44, ZW10,
ASTN1, RIN1, OR51D1, CEMIP, GEMIN4, TFAP2D, FZD4, OPN3, SEL1L3, ZNF778, ANKS4B, MYCBP, UBE2Z, GABRG3, COL9A2, LURAP1, SUSD1, SOX4, GPR142, GSX1, PBXIP1, KLF4, DCAF7, TSPAN10, KLRB1,
HPCAL4, SLC1A3, C3AR1, TMEM47, RBM4B, TTLL6, TDP1, RTL4, PPP1R16A, CXADR, GTSF1L, UHRF1, CIMIP2B, RHBDF1, ZMYM3, RASSF1, PCDHGA10, MTPN, SPEM2, ALG9, SMAGP, MIB2, GARIN1B, TTC14, RCVRN,
SMTNL2, HOXA9, SLC2A13, ADAM10, NFIX, OR1L6, C1QC, SLC6A20, UTP4, CCDC180, MLF1, NUMBL, VRTN, KRCC1, NACC1, RNF186, IL20RA, ZEB2, ARHGAP42, ACTN2, TNR, PLAC1, LRRK2, ADARB2, CWC22,
HMGCR, AGAP2, GUCY1B1, RGL3, FOXF2, NCOR1, BORCS6, C1QTNF4, NECAP2, FOXL1, SNRNP40, KCNG3, COL25A1, CDH9, AP2A2, PDE9A, CASZ1, MICOS10, IYD, CELF4, PLEKHM1, TP73, ACVR2A, C9orf43, PCGF1,
RPS10, SH3RF3, UMOD, OSGEP, ARHGAP33, ZER1, NPY, SLC6A7, OTOG, LHFPL2, XYLT2, PAMR1, KIF24, CPSF6, SGSM2, OMP, HOXB1, CNTNAP3, SLC1A5, CHRM1, CACNB3, ZC3H6, SNCA, SLC6A6, MARVELD1,
AMELY, GAS2L1, HIPK2, FAM217A, TOE1, CCDC134, LDHA, RBFOX1, SHISA2, NLRC5, P2RX2, PPP6R2, DLC1, RELN, NCF2, ARPC2, MMP16, DCDC1, TSPAN15, DENND10, DPPA2, NPAS2, FOSB, MINAR2, PKP4,
DNAAF6, SLC6A3, VWA3A, GJA5, GDF1, FAM181B, LYSET, THEMIS, ARID1B, TMEM95, FAM217B, CSNK2A2, BCL9, SEPTIN5, MAJIN, TCFL5, HK3, PUM2, PCDHAC1, IL10RB, HRH3, TMEM72, PDGFRA, C3orf52, PIM1,
MESP2, METAP1D, FERRY3, SDC3, SLC16A7, CD19, NFATC2IP, PDP2, EIF5A, NT5C, FBXL19, KCTD12, MLIP, CXCL14, FRAS1, ZNF717, DNAL4, SLC12A7, FZD2, OR1S1, RELL1, RNF215, RPL30, WNT9A, CMKLR2,
LAMA4, PRF1, CCR8, IGFBP5, PROX1, OTX2, ARHGAP31, BDH2, MPZL3, PCDHGA12, HNF4G, MORN1, GPRIN1, TRMT9B, ITGAE, TMEM109, ARGLU1, CCL25, GFPT2, CADM2, PTPN4, HEXB, AKAP3, BRPF3, FOXP4,
POGLUT2, PPP1R10, GASK1B, SRSF2, PLA1A, RGMA, IL1R1, TET2, DUSP13B, GADD45G, FCER1G, FAM167A, FER1L5, RPL3L, LRRC8D, SAMD11, PCDHGA11, CFAP44, STMN1, BMF, FADS1, PSD3, ATG9B, SOX8, LTBR,
CAPSL, CCDC82, D2HGDH, COX4I2, MYO9B, SRRM4, DGKZ, TNFSF4, AP5B1, DAPP1, UGT3A1, CCND1, MARCKSL1, LOC152586, NADK, UPF1, OLFML1, IGF2R, ZDHHC23, PABPN1, ATF5, IGFBP4, SYT5, CGREF1, PLK2,
C6orf15, SLC35F1, FLRT1, PRKCG, MCFD2, SLC39A1, B3GALT1, SBF2, GRIA1, ARSB, LRRN2, LINGO1, KLHL5, CDK5RAP3, INHBA, SH3BP2, KRT15, ANKS3, NDUFA7, GPR146, INTS14, UQCRQ, PRKAA2, SHOC1, VPS13B,
STEAP3, CLMN, CPNE7, KCNH6, C16orf78, MMS19, KL, EGR3, RXRG, RSAD2, TRIML1, FAT4, SULF2, NUP153, MARCHF4, OXGR1, NEK8, LAX1, CNOT6L, KHSRP, OTUD6A, NUPR1, MDM4, FANCC, SH3KBP1,
SPINK8, RMDN3, TMEM237, TNFRSF19, TAAR9, ALDH6A1, UCP1, EBI3, RIOX2, PDE7B, ZSWIM3, PDCD1, SLCO2A1, RBBP8, SLC26A2, GPR153, ARL15, BSX, TOM1L1, ZNF286A, RSPH3, DRC1, C4orf36, POU2AF3, OR10Q1,
CARD6, CBX7, SLC6A1, MYCBPAP, CYS1, CRTC3, STXBP2, TRIM6-TRIM34, CASP7, HSF2, FOXG1, PCDHA3, WASF1, ZNF641, MUSTN1, HUS1, SMPD2, DCAF12L2, FADS2, MYH13, TBC1D1, AP5M1, PHEX, SYT9, BCAR3,
C12orf56, MIER2, RAG1, SP4, C12orf57, GMNC, SAP30BP, TGFB1, TIPE1, FAM110D, MEF2D, OR5J2, GRN

Gene set: intermediate stratum of r3Tr
